Organism: Gallus gallus
Source: Gene Ontology annotations
Aspect: cellular component
Evidence codes: IBA biological aspect of ancestor; IEA electronic annotation

Genes annotated directly (4):
- ENY2 (ENY2, transcription and export complex 2 subunit): part of, IEA; IBA
- SGF29: part of, IEA; IBA
- SUPT20H: part of, IEA; IBA
- TRRAP (transformation/transcription domain associated protein): part of, IBA

Genes annotated directly: part of, IBA; IEA (5):
TADA1, TADA3, TAF10, TAF5L, TAF9

Genes annotated directly: part of, IEA (6):
- SUPT7L (SPT7-like STAGA complex gamma subunit)
- SUPT3H
- USP22 (ubiquitin specific peptidase 22)
- KAT2A (lysine acetyltransferase 2A)
- TAF12 (TATA-box binding protein associated factor 12)
- TADA2B (transcriptional adaptor 2B)

GO term: SAGA complex
A SAGA-type histone acetyltransferase complex that deubiquitinates H2A and/or H2B. This complex is organized into several functional submodules: a structural core including the activator binding module and consisting of ADA1 or a homolog, members of the SPT and TAF protein families as well as promotor recruitment factor TRRAP/TRA1, a histone acetyltransferase (HAT) module consisting of GCN5/KAT2A or PCAF/KAT2B, ADA2, ADA3/NGG1, and SGF29 or homologues thereof, a histone deubiquitinase (DUB) module consisting of ATXN7/SGF73, ATXN7L3/SGF11, ENY2/SUS1 and USP22/UBP8 or homologues thereof, and in some taxa a splicing module consisting of SF3B3 and SF3B5 or homologues thereof (not in fungi). In budding yeast also contains Spt8 which distinguishes it from SAGA-like (SLIK) complex (GO:0046695).
Identifier: GO:0000124
Synonyms: Spt-Ada-Gcn5-acetyltransferase complex
Parent terms: is a SAGA-type complex; is a peptidase complex
